Gene list: esrra
Species: Homo sapiens
Database: Harmonizome dataset GeneRIF Biological Term Annotations
Description: estrogen-related receptor alpha. The protein encoded by this gene is a nuclear receptor that is closely related to the estrogen receptor. This protein acts as a site-specific transcription regulator and has been also shown to interact with estrogen and the transcripton factor TFIIB by direct protein-protein contact. The binding and regulatory activities of this protein have been demonstrated in the regulation of a variety of genes including lactoferrin, osteopontin, medium-chain acyl coenzyme A dehydrogenase (MCAD) and thyroid hormone receptor genes. A processed pseudogene of ESRRA is located on chromosome 13q12.1. Alternatively spliced transcript variants have been found for this gene. [provided by RefSeq, Sep 2013] (NCBI Entrez Gene Database, 2101)
Set type: biological term
Association: gene-biological term associations from literature-supported statements describing functions of genes
Measurement: association by literature curation

Genes (11):
CATSPERZ, MAOB, LRP5, MAOA, PRKN, NF1, IRF1, ETS1, ESRRG, ESRRA, ESRRB
